Gene list: prolonged neonatal jaundice
Species: Homo sapiens
Database: Harmonizome dataset HPO Gene-Disease Associations
Link: http://compbio.charite.de/hpoweb/showterm?id=HP:0006579
Set type: phenotype
Association: gene-phenotype associations by mapping disease genes to disease phenotypes
Measurement: association by data aggregation

Genes (16):
- RNU4ATAC (RNA, U4atac small nuclear)
- UTP4 (UTP4 small subunit processome component)
- NPC1 (NPC intracellular cholesterol transporter 1)
- NPC2 (NPC intracellular cholesterol transporter 2)
- POU1F1 (POU class 1 homeobox 1)
- AMACR (alpha-methylacyl-CoA racemase)
- JAG1 (jagged canonical Notch ligand 1)
- G6PD (glucose-6-phosphate dehydrogenase)
- CDAN1 (codanin 1)
- SMPD1 (sphingomyelin phosphodiesterase 1)
- MPV17 (mitochondrial inner membrane protein MPV17)
- PEX1 (peroxisomal biogenesis factor 1)
- PEPD (peptidase D)
- ADAMTS13 (ADAM metallopeptidase with thrombospondin type 1 motif 13)
- GALK1 (galactokinase 1)
- TREX1 (three prime repair exonuclease 1)
